GO term: positive regulation of activin receptor signaling pathway
Species: Rattus norvegicus
Database: Gene Ontology annotations
Description: Any process that activates or increases the frequency, rate or extent of the activity of any activin receptor signaling pathway.
Identifier: GO:0032927
Synonyms: positive regulation of activin receptor signalling pathway; up regulation of activin receptor signaling pathway; up-regulation of activin receptor signaling pathway; upregulation of activin receptor signaling pathway
Parent terms: is a regulation of activin receptor signaling pathway; is a positive regulation of transmembrane receptor protein serine/threonine kinase signaling pathway
Regulates: positively regulates activin receptor signaling pathway
Aspect: biological process
Evidence codes: ISO sequence orthology

Genes annotated directly (2):
- Fgf9 (fibroblast growth factor 9): acts upstream of or within, ISO
- Zc3h3 (zinc finger CCCH type containing 3): acts upstream of or within, ISO

Genes annotated directly: involved in, ISO (5):
Acvr1b Acvr2a Acvr2b Csnk2b Synj2bp
